# C-reactive protein measurement

Organism: Homo sapiens
Source: DisGeNET, all sources
Class: Laboratory Procedure

Score 0.1 to 0.3 (135):
- ABO (ABO, alpha 1-3-N-acetylgalactosaminyltransferase and alpha 1-3-galactosyltransferase)
- ADAR (adenosine deaminase RNA specific)
- APOC1 (apolipoprotein C1)
- APOE (apolipoprotein E)
- ARG1 (arginase 1)
- BMAL1 (basic helix-loop-helix ARNT like 1)
- CETP (cholesteryl ester transfer protein)
- CR1 (complement C3b/C4b receptor 1 (Knops blood group))
- CRP (C-reactive protein)
- NCAN (neurocan)
- CYP21A2 (cytochrome P450 family 21 subfamily A member 2)
- DUSP1 (dual specificity phosphatase 1)
- CELSR2 (cadherin EGF LAG seven-pass G-type receptor 2)
- FCER1A (Fc epsilon receptor Ia)
- FDFT1 (farnesyl-diphosphate farnesyltransferase 1)
- FRK (fyn related Src family tyrosine kinase)
- ACKR1 (atypical chemokine receptor 1 (Duffy blood group))
- GCKR (glucokinase regulator)
- GTF2I (general transcription factor IIi)
- HBE1 (hemoglobin subunit epsilon 1)
- HBG2 (hemoglobin subunit gamma 2)
- HLA-B (major histocompatibility complex, class I, B)
- HLA-DRB1 (major histocompatibility complex, class II, DR beta 1)
- HLA-DRB9 (major histocompatibility complex, class II, DR beta 9 (pseudogene))
- HLX (H2.0 like homeobox)
- HNF4A (hepatocyte nuclear factor 4 alpha)
- HPN (hepsin)
- IL1R1 (interleukin 1 receptor type 1)
- IL2RA (interleukin 2 receptor subunit alpha)
- IL6R (interleukin 6 receptor)
- IL18 (interleukin 18)
- LEPR (leptin receptor)
- LIPA (lipase A, lysosomal acid type)
- LIPC (lipase C, hepatic type)
- FADS1 (fatty acid desaturase 1)
- PLA2G2A (phospholipase A2 group IIA)
- PLA2G5 (phospholipase A2 group V)
- PTPN2 (protein tyrosine phosphatase non-receptor type 2)
- NECTIN2 (nectin cell adhesion molecule 2)
- RORA (RAR related orphan receptor A)
- SALL1 (spalt like transcription factor 1)
- ST3GAL4 (ST3 beta-galactoside alpha-2,3-sialyltransferase 4)
- SLC2A2 (solute carrier family 2 member 2)
- SPAST (spastin)
- SPI1 (Spi-1 proto-oncogene)
- SRD5A2 (steroid 5 alpha-reductase 2)
- SURF4 (surfeit 4)
- HNF1A (HNF1 homeobox A)
- BRAP (BRCA1 associated protein)
- PLA2G6 (phospholipase A2 group VI)
- MADD (MAP kinase activating death domain)
- OASL (2'-5'-oligoadenylate synthetase like)
- PABPC4 (poly(A) binding protein cytoplasmic 4)
- ALDH1A2 (aldehyde dehydrogenase 1 family member A2)
- BSN (bassoon presynaptic cytomatrix protein)
- BAZ1B (bromodomain adjacent to zinc finger domain 1B)
- BCL7B (BAF chromatin remodeling complex subunit BCL7B)
- FADS2 (fatty acid desaturase 2)
- AIM2 (absent in melanoma 2)
- CABP1 (calcium binding protein 1)
- GTPBP1 (GTP binding protein 1)
- NCOR1 (nuclear receptor corepressor 1)
- RGS6 (regulator of G protein signaling 6)
- DOCK4 (dedicator of cytokinesis 4)
- ZNF536 (zinc finger protein 536)
- STAG1 (STAG1 cohesin complex component)
- TRAIP (TRAF interacting protein)
- ABCA8 (ATP binding cassette subfamily A member 8)
- SPON1 (spondin 1)
- TOMM40 (translocase of outer mitochondrial membrane 40)
- CARM1 (coactivator associated arginine methyltransferase 1)
- OTUD3 (OTU deubiquitinase 3)
- DMXL2 (Dmx like 2)
- PLA2G15 (phospholipase A2 group XV)
- KCNE4 (potassium voltage-gated channel subfamily E regulatory subunit 4)
- OR10J1 (olfactory receptor family 10 subfamily J member 1)
- TUBD1 (tubulin delta 1)
- MS4A4A (membrane spanning 4-domains A4A)
- COMMD10 (COMM domain containing 10)
- TREM2 (triggering receptor expressed on myeloid cells 2)
- RIN2 (Ras and Rab interactor 2)
- APBB1IP (amyloid beta precursor protein binding family B member 1 interacting protein)
- RASIP1 (Ras interacting protein 1)
- BANK1 (B cell scaffold protein with ankyrin repeats 1)
- SLC30A6 (solute carrier family 30 member 6)
- RADIL (Rap associating with DIL domain)
- SUGP1 (SURP and G-patch domain containing 1)
- CADM3 (cell adhesion molecule 3)
- NLRC4 (NLR family CARD domain containing 4)
- ZNF335 (zinc finger protein 335)
- ABCG5 (ATP binding cassette subfamily G member 5)
- ABCG8 (ATP binding cassette subfamily G member 8)
- C12orf43 (chromosome 12 open reading frame 43)
- FTO (FTO alpha-ketoglutarate dependent dioxygenase)
- RPAP2 (RNA polymerase II associated protein 2)
- SLC44A4 (solute carrier family 44 member 4)
- BCO2 (beta-carotene oxygenase 2)
- USP44 (ubiquitin specific peptidase 44)
- ZDHHC18 (zDHHC palmitoyltransferase 18)
- CHLSN (cholesin)
- L3MBTL3 (L3MBTL histone methyl-lysine binding protein 3)
- ZGPAT (zinc finger CCCH-type and G-patch domain containing)
- IL38 (interleukin 38)
- DPY30 (dpy-30 histone methyltransferase complex regulatory subunit)
- NLRP3 (NLR family pyrin domain containing 3)
- ARAP1 (ArfGAP with RhoGAP domain, ankyrin repeat and PH domain 1)
- FRMD6 (FERM domain containing 6)
- KDF1 (keratinocyte differentiation factor 1)
- OR2B11 (olfactory receptor family 2 subfamily B member 11)
- RIPOR3 (RIPOR family member 3)
- CD300LF (CD300 molecule like family member f)
- MGAT4D (MGAT4 family member D)
- CRPP1 (C-reactive protein pseudogene 1)
- JMJD1C (jumonji domain containing 1C)
- GPRC6A (G protein-coupled receptor class C group 6 member A)
- STEAP1B (STEAP family member 1B)
- HECTD4 (HECT domain E3 ubiquitin protein ligase 4)
- HNF1A-AS1 (HNF1A antisense RNA 1)
- NSMCE2 (NSE2 SUMO ligase component of SMC5/6 complex)
- RAB37 (RAB37, member RAS oncogene family)
- SERPINA2 (serpin family A member 2 (gene/pseudogene))
- OR10J9P (olfactory receptor family 10 subfamily J member 9 pseudogene)
- UNC13C (unc-13 homolog C)
- DRGX (dorsal root ganglia homeobox)
- MPTX1 (mucosal pentraxin 1 (pseudogene))
- LINC01548 (long independently transcribed non-coding RNA 1548)
- PPIEL (peptidylprolyl isomerase E like (pseudogene))
- HPN-AS1 (HPN antisense RNA 1)
- CADM3-AS1 (CADM3 antisense RNA 1)
- LINC01571 (long independently transcribed non-coding RNA 1571)
- LINC01725 (long independently transcribed non-coding RNA 1725)
- RORA-AS1 (RORA antisense RNA 1)
- PABPC4-AS1 (PABPC4 antisense RNA 1)
- LINC02819 (long independently transcribed non-coding RNA 2819)
- LINC02196 (long independently transcribed non-coding RNA 2196)

UMLS: C0201657
